# PMC5728719-elife-28415-fig2-data1.xlsx-13 Leader V 15 Trailer DE up-Name

Organism: Homo sapiens
Source: Enrichr library Rummagene signatures
Set type: gene sets mined from supplementary tables of open-access papers
Resource: https://rummagene.com/

Labelled up (107):
RAD9B, ERICH3, DRD5, CH25H, SOD3, CHRDL1, EGR1, PIK3R6, HAPLN2, MMP9, COLEC11, PAX1, NKX2-5, OR11A1, PROZ, CAPSL, HAO1, AGR2, ERP27, PRKCH, GLIS1, PERM1, MYH7, ACSBG1, LAMTOR1,
MKX, KCNIP1, EDN1, SLCO2B1, SOST, SPRY2, CPLX1, DAW1, GATA5, KCNC1, TMEM268, CNGB1, CCDC198, BCAS1, ADGRG4, GYPC, C1S, REEP6, COMP, NOG, IRF1, MYO5C, HTR4, ADAMTSL3, CD101,
LRFN2, SPINK5, NR5A1, CHRDL2, FBXW4, CDH13, C2, GAB3, CTNNA3, DRP2, PYROXD2, KIAA0040, ANGPTL4, FGF8, C1QTNF12, PKP1, GHRH, CLBA1, IFITM2, RPE65, ARMC3, NR3C1, TGM2, DNAH5, PRDM6,
TPBGL, DOCK3, IGSF1, VGLL2, SLC6A7, CNTF, IL16, ABCG4, NKX2-6, IFI30, CHAT, RIPPLY2, SLC5A1, CWH43, TEKT5, AKR1D1, RCSD1, CD93, HLX, IFITM3, CSMD3, CFAP161, TNR, HNF1B, KCNA5,
TRMT9B, PLEKHN1, MGP, FMOD, CX3CL1, NGEF, OSR1

Study: PMC5728719
